# primary cutaneous T-cell non-Hodgkin lymphoma

Organism: Rattus norvegicus
Source: Alliance of Genome Resources disease annotations
Evidence codes: IEA electronic annotation

A peripheral T-cell lymphoma that has material basis in a mutation of T cells.

Associated genes (7):
- Cdkn2b (cyclin-dependent kinase inhibitor 2B): implicated via orthology, IEA based on CDKN2A (Hsa), CDKN2B (Hsa)
- Ccr6 (C-C motif chemokine receptor 6): marker via orthology, IEA based on CCR6 (Hsa)
- Il4 (interleukin 4): marker via orthology, IEA based on IL4 (Hsa)
- Cdkn2a (cyclin-dependent kinase inhibitor 2A): implicated via orthology, IEA based on CDKN2A (Hsa)
- Il18 (interleukin 18): marker via orthology, IEA based on IL18 (Hsa)
- Ccl26 (C-C motif chemokine ligand 26): marker via orthology, IEA based on CCL26 (Hsa)
- Ccl20 (C-C motif chemokine ligand 20): marker via orthology, IEA based on CCL20 (Hsa)

Further genes annotated to more specific terms (7):
RT1-B Havcr2 RT1-Bb Hif1a Clu Sod2 Stat4

Identifier: DOID:0060061
Synonyms: cutaneous T-cell lymphoma; cutaneous T-cell lymphomas; granulomatous slack skin
Parent terms: is a peripheral T-cell lymphoma
Child terms with annotated genes: subcutaneous panniculitis-like T-cell lymphoma (1); Sezary's disease (1); mycosis fungoides (5)
